Organism: Mus musculus
Source: Mouse Genome Informatics, Mammalian Phenotype annotations of single-gene genotypes

Genes whose perturbation gives this phenotype (1):
- Phox2b (paired-like homeobox 2b): Phox2b<tm1.1Heno>/Phox2b<+> PMID:22922260; Phox2b<tm2.1Heno>/Phox2b<+> PMID:22922260

Phenotype: abnormal retrotrapezoid nucleus morphology
any structural anomaly in the loose collection of neurons that reside in the rostral medulla close to the medullary surface, ventral and immediately caudal of nVII, that are crucial for CO2 sensing in the brain
Identifier: MP:0011406
Parent terms: is a abnormal medulla oblongata morphology
